Gene set: pharyngeal muscle development (GO:0043282)
Species: Danio rerio
Database: FishEnrichr library GO Biological Process GeneRIF
Set type: genes linked to the term through PubMed papers that mention both

Genes (10):
fgfr2, wnt8a, fgfr1a, myf5, mkxa, fgf3, rnf2, pitx2, cyp26b1, barx1
